Organism: Rattus norvegicus
Source: Gene Ontology annotations
Aspect: cellular component
Evidence codes: IBA biological aspect of ancestor; IEA electronic annotation; ISO sequence orthology

Genes annotated directly (2):
- Crlf1 (cytokine receptor-like factor 1): part of, IBA; IEA; ISO
- Clcf1 (cardiotrophin-like cytokine factor 1): part of, ISO

GO term: CRLF-CLCF1 complex
A heterodimeric protein complex that is composed of cardiotrophin-like cytokine factor 1 (product of the CLCF1 gene) and cytokine receptor-like factor 1 (product of the CRLF gene) and is secreted into the extracellular space. The CRLF-CLCF1 complex is a ligand for the ciliary neurotrophic factor (CNTF) receptor complex.
Identifier: GO:0097058
Parent terms: is a extracellular protein-containing complex
